uniplex complex
Danio rerio, Gene Ontology annotations

A calcium channel complex in the mitochondrial inner membrane capable of highly-selective calcium channel activity. Its components include the EF-hand-containing proteins mitochondrial calcium uptake 1 (MICU1) and MICU2, the pore-forming subunit mitochondrial calcium uniporter (MCU) and its paralog MCUb, and the MCU regulator EMRE.

Identifier: GO:1990246
Synonyms: mitochondrial uniporter complex; mitochondrial uniporter holocomplex
Parent terms: is a calcium channel complex; is a inner mitochondrial membrane protein complex
Aspect: cellular component
Evidence codes: IBA biological aspect of ancestor; IEA electronic annotation; ISS sequence or structural similarity

Genes annotated directly (5):
- smdt1a (single-pass membrane protein with aspartate-rich tail 1a): part of, IEA
- micu2 (mitochondrial calcium uptake 2): part of, IBA
- mcu (mitochondrial calcium uniporter): part of, ISS; IBA
- smdt1b (single-pass membrane protein with aspartate-rich tail 1b): part of, IEA; IBA
- micu1 (mitochondrial calcium uptake 1): part of, ISS; IBA
